# TG(20:0/18:2(9Z,12Z)/18:2(9Z,12Z))

Organism: Homo sapiens
Source: Harmonizome dataset HMDB Metabolites of Enzymes
Set type: metabolite
Association: protein-metabolite associations by manual literature curation
Measurement: association by literature curation

Genes (34):
APOA1, APOA4, APOA5, APOB, APOC3, APOE, CD36, CEL, CES1, CETP, CPT1A, CPT1B, CPT2, DGAT1, DGAT2, LIPA, LIPC, LIPE, LIPF, LIPG, LPL, MGLL, MOGAT1, MOGAT2, MOGAT3,
MTTP, P4HB, PLB1, PNLIP, PNLIPRP1, PNLIPRP2, PNPLA3, PNPLA4, SLC27A1

Link: http://www.hmdb.ca/metabolites/HMDB45878
